microRNA set: CTD-2066L21.3
Species: Homo sapiens
Database: miEAA, NPInter mature

microRNAs (1):
hsa-miR-106a-3p
